4-hydroxy-3-methoxy-5-polyprenylbenzoate decarboxylase activity
Drosophila melanogaster, Gene Ontology annotations

Catalysis of the reaction: a 4-hydroxy-3-methoxy-5-(all-trans-polyprenyl)benzoate + H+ = a 2-methoxy-6-(all-trans-polyprenyl)phenol + CO2.

Identifier: GO:0120539
Parent terms: is a carboxy-lyase activity
Aspect: molecular function
Evidence codes: IBA biological aspect of ancestor; IEA electronic annotation; ISS sequence or structural similarity

Genes annotated directly (1):
- Coq4 (Coenzyme Q4): enables, IEA; ISS; IBA
